GO term: ERCC4-ERCC1 complex
Species: Schizosaccharomyces pombe
Database: Gene Ontology annotations
Description: A heterodimeric nucleotide-excision repair complex that has endonuclease activity specific for bubble structures characteristic of certain DNA lesions. The subunits are known as XPF/ERCC4 and ERCC1 in mammals, and Rad1p and Rad10p in S. cerevisiae.
Identifier: GO:0070522
Synonyms: Rad1-Rad10 complex; XPF-ERCC1 complex
Parent terms: is a nucleotide-excision repair complex
Aspect: cellular component
Evidence codes: IBA biological aspect of ancestor

Genes annotated directly (1):
- swi10 (DNA repair endonuclease non-catalytic (ERCC1) subunit Swi10): part of, IBA
